ALDOA
Homo sapiens, miEAA, NPInter mature

microRNAs (84):
hsa-miR-1179 hsa-miR-1184 hsa-miR-122-3p hsa-miR-1227-3p hsa-miR-1248 hsa-miR-1250-5p hsa-miR-1268a hsa-miR-1271-5p hsa-miR-1276 hsa-miR-1287-5p hsa-miR-1303 hsa-miR-1306-3p hsa-miR-1324 hsa-miR-133b hsa-miR-135a-5p hsa-miR-135b-3p hsa-miR-138-2-3p hsa-miR-147b-3p hsa-miR-149-3p hsa-miR-152-3p hsa-miR-15b-5p hsa-miR-16-1-3p hsa-miR-182-3p hsa-miR-188-3p hsa-miR-1915-3p
hsa-miR-195-3p hsa-miR-212-5p hsa-miR-22-3p hsa-miR-223-3p hsa-miR-224-5p hsa-miR-23b-3p hsa-miR-2861 hsa-miR-29a-5p hsa-miR-29b-2-5p hsa-miR-3121-3p hsa-miR-3126-3p hsa-miR-3180-3p hsa-miR-3186-3p hsa-miR-3194-5p hsa-miR-324-3p hsa-miR-329-3p hsa-miR-335-3p hsa-miR-338-3p hsa-miR-34a-3p hsa-miR-34c-3p hsa-miR-3529-5p hsa-miR-362-3p hsa-miR-372-3p hsa-miR-373-3p hsa-miR-377-3p
hsa-miR-379-3p hsa-miR-423-5p hsa-miR-424-5p hsa-miR-425-5p hsa-miR-4253 hsa-miR-4254 hsa-miR-4293 hsa-miR-4302 hsa-miR-4313 hsa-miR-4323 hsa-miR-449a hsa-miR-449b-3p hsa-miR-452-3p hsa-miR-486-3p hsa-miR-490-3p hsa-miR-497-3p hsa-miR-503-3p hsa-miR-512-3p hsa-miR-513a-3p hsa-miR-520f-3p hsa-miR-600 hsa-miR-615-3p hsa-miR-638 hsa-miR-648 hsa-miR-661
hsa-miR-7-2-3p hsa-miR-761 hsa-miR-764 hsa-miR-874-3p hsa-miR-877-3p hsa-miR-9-5p hsa-miR-938 hsa-miR-942-5p hsa-miR-96-3p
